NRIP1 (Homo sapiens): relations recorded in curated interaction databases

NRIP1 interacts with ACBD3 (IntAct) [PMID 35914814]; ACTN2 (BIND/BioGRID/HPRD) [PMID 15604093]; AGR2 (BioGRID) [PMID 20888340]; AHR (BioGRID/HPRD) [PMID 10428779, 11551916]; AKAP6 (IntAct) [PMID 35914814]; ANKRD24 (IntAct) [PMID 35914814]; APP (BioGRID) [PMID 21832049]; AR (HPRD) [PMID 9368054]; ARHGEF5 (BIND) [PMID 15604093]; ARPC3 (IntAct/BioGRID) [PMID 25416956]; BAIAP2 (IntAct) [PMID 35914814]; BRCA1 (BioGRID) [PMID 25184681]; C4A (IntAct) [PMID 26153859]; CARM1 (IntAct/BioGRID) [PMID 17053781]; CCDC85B (IntAct/BioGRID/HPRD) [PMID 16189514]; CDK8 (BioGRID) [PMID 21868449]; CEP70 (IntAct/BioGRID/HPRD) [PMID 16189514, 19060904, 35914814]; CIB1 (BIND/IntAct/BioGRID) [PMID 15604093, 35914814]; CIT (BioGRID) [PMID 31586073]; CLPB (IntAct) [PMID 35914814]; COG4 (IntAct) [PMID 35914814]; CREBZF (IntAct) [PMID 35914814]; CRNKL1 (IntAct) [PMID 35914814]; CSE1L (IntAct) [PMID 17053781]; CSNK2A1 (BioGRID) [PMID 35271311].
NRIP1 interacts with CTBP1 (IntAct/BioGRID/HPRD) [PMID 11509661, 15060175, 17085477, 17972916, 18374649, 24722188 and 1 more]; CTBP2 (IntAct/BioGRID/HPRD) [PMID 15060175, 16189514]; CTNNB1 (BIND) [PMID 15304487]; CWF19L2 (BioGRID) [PMID 35271311]; DCAF6 (BioGRID) [PMID 36688959]; DENND4A (BIND) [PMID 14980218]; DNMT1 (IntAct/BioGRID) [PMID 17972916]; DNMT3A (IntAct/BioGRID) [PMID 17972916]; DNMT3B (IntAct/BioGRID) [PMID 17972916]; DST (IntAct) [PMID 35914814]; DYNC2I1 (IntAct) [PMID 35914814]; E2F1 (BioGRID) [PMID 20410059, 22629304]; E2F4 (BIND) [PMID 15525513, 15782160]; ELAVL1 (BioGRID) [PMID 19322201]; ERC2 (IntAct) [PMID 35914814]; ESR1 (BIND/IntAct/BioGRID/HPRD) [PMID 7641693, 8887632, 9115274, 9192902, 9774463, 15304487 and 8 more]; ESR2 (BIND/IntAct/BioGRID/HPRD) [PMID 11500849, 15604093, 21182203]; ESRRA (BIND/BioGRID) [PMID 15604093, 16439465]; ESRRB (BioGRID) [PMID 16439465]; ESRRG (BIND/IntAct/BioGRID) [PMID 15604093, 16439465, 31515488, 32296183]; EXOC7 (IntAct) [PMID 35914814]; FEZ1 (IntAct) [PMID 35914814]; FHL1 (IntAct/BioGRID) [PMID 19401155]; FMNL2 (IntAct) [PMID 35914814]; FOXA1 (BIND) [PMID 16009131].
NRIP1 interacts with GATA3 (IntAct) [PMID 26153859]; GOLGA2 (IntAct) [PMID 32296183]; GPRASP3 (IntAct/BioGRID) [PMID 32296183]; GPSM2 (IntAct) [PMID 35914814]; GRHL2 (IntAct) [PMID 26153859]; H3-4 (BIND) [PMID 15680324]; H4C1 (BIND) [PMID 15345777]; H4C11 (BIND) [PMID 15345777]; H4C12 (BIND) [PMID 15345777]; H4C13 (BIND) [PMID 15345777]; H4C14 (BIND) [PMID 15345777]; H4C15 (BIND) [PMID 15345777]; H4C16 (BIND) [PMID 15345777]; H4C2 (BIND) [PMID 15345777]; H4C3 (BIND) [PMID 15345777]; H4C4 (BIND) [PMID 15345777]; H4C5 (BIND) [PMID 15345777]; H4C6 (BIND) [PMID 15345777]; H4C8 (BIND) [PMID 15345777]; H4C9 (BIND) [PMID 15345777]; HDAC1 (BioGRID/HPRD) [PMID 11006275, 15060175]; HDAC2 (BioGRID/HPRD) [PMID 15060175]; HDAC3 (IntAct/BioGRID/HPRD) [PMID 11006275, 17053781, 21868449]; HDAC5 (BioGRID/HPRD) [PMID 15060175]; HDAC9 (IntAct) [PMID 35914814].
NRIP1 interacts with HEATR6 (BIND) [PMID 16009131]; HECTD1 (IntAct) [PMID 35914814]; HNF4A (BIND/BioGRID) [PMID 15604093]; HNRNPL (BioGRID) [PMID 28611215]; HSPA5 (IntAct) [PMID 35914814]; HUWE1 (IntAct) [PMID 35914814]; IMMT (IntAct) [PMID 35914814]; IPO5 (IntAct) [PMID 35914814]; IQGAP1 (IntAct) [PMID 35914814]; JAKMIP3 (IntAct) [PMID 35914814]; JUN (BioGRID/HPRD) [PMID 12554755]; KALRN (IntAct) [PMID 35914814]; KANK2 (IntAct) [PMID 35914814]; KAT2B (HPRD) [PMID 11509661]; KDM5B (IntAct) [PMID 35914814]; KIF14 (BioGRID) [PMID 31586073]; KIF20A (BioGRID) [PMID 31586073]; KIF3A (IntAct) [PMID 35914814]; KIF5A (IntAct) [PMID 35914814]; KLHL7 (IntAct) [PMID 35914814]; KPNA3 (IntAct) [PMID 35914814]; KPNA4 (IntAct) [PMID 35914814]; KPNB1 (BioGRID) [PMID 17053781]; LDOC1 (IntAct/BioGRID/HPRD) [PMID 16189514, 19060904]; LRRCC1 (IntAct) [PMID 35914814].
NRIP1 interacts with MACF1 (IntAct) [PMID 35914814]; MAGEA10 (IntAct/BioGRID) [PMID 26186194, 28514442, 33961781]; MAP3K7 (HPRD) [PMID 9556573]; MAPK8IP3 (IntAct) [PMID 35914814]; MED1 (BIND) [PMID 15989967]; MED11 (BIND) [PMID 15989967]; MED19 (BIND) [PMID 15989967]; MED21 (BIND) [PMID 15989967]; MED25 (BIND) [PMID 15989967]; MLLT3 (IntAct) [PMID 35914814]; MTMR10 (IntAct) [PMID 35914814]; NCKAP5 (IntAct) [PMID 35914814]; NCOA3 (IntAct) [PMID 26153859]; NPM1 (BioGRID) [PMID 8887632, 10082574, 12503607, 12549917, 14581481, 25416956]; NR0B1 (BioGRID/HPRD) [PMID 11459805]; NR1H2 (BIND/BioGRID) [PMID 15604093]; NR1H3 (BIND/BioGRID) [PMID 15604093]; NR2C1 (IntAct/HPRD) [PMID 9774688, 35914814]; NR2C2 (BioGRID) [PMID 30463901]; NR3C1 (IntAct/DIP/BioGRID) [PMID 9920921, 10364267, 10659697, 11266503, 12773562, 20211142 and 2 more]; NR3C2 (BioGRID) [PMID 10935545]; NR5A1 (BioGRID/HPRD) [PMID 11459805, 12782406]; NR5A2 (BIND/BioGRID) [PMID 15604093]; NSUN2 (IntAct) [PMID 35914814]; OAZ1 (IntAct) [PMID 35914814].
NRIP1 interacts with ODF2 (IntAct) [PMID 35914814]; P2RX3 (BIND) [PMID 15604093]; PADI4 (BIND) [PMID 15345777]; PGR (IntAct) [PMID 26153859]; PIAS1 (IntAct) [PMID 35914814]; PIAS3 (IntAct) [PMID 35914814]; PKNOX1 (IntAct) [PMID 35914814]; PKNOX2 (IntAct/BioGRID) [PMID 32296183]; PLAAT3 (IntAct) [PMID 35914814]; PLK2 (IntAct) [PMID 35914814]; PML (BioGRID) [PMID 8887632, 10082574, 12503607, 12549917, 14581481, 25416956]; POLR2A (BIND) [PMID 15899964, 16009131]; PPARA (BioGRID/HPRD) [PMID 9626662, 10022764]; PPARD (HPRD) [PMID 15001550]; PPARG (BioGRID/HPRD) [PMID 9626662, 11500849, 11877444, 19596656]; PPARGC1A (BioGRID) [PMID 19625249]; PRC1 (BioGRID) [PMID 31586073]; PRMT1 (IntAct/BioGRID/HPRD) [PMID 17053781]; PRPF40A (BioGRID) [PMID 35271311]; PSMD1 (IntAct) [PMID 35914814]; RABEP1 (IntAct) [PMID 35914814]; RARA (IntAct/BioGRID/HPRD) [PMID 8887632, 10082574, 10531331, 12503607, 12549917, 14581481 and 2 more]; RARB (IntAct) [PMID 35914814]; RBL2 (BIND) [PMID 15525513]; RORB (BIND/BioGRID/HPRD) [PMID 15604093].
NRIP1 interacts with RXRA (BioGRID/HPRD) [PMID 8887632, 12549917]; RXRB (BioGRID/HPRD) [PMID 9626662, 12549917]; RXRG (IntAct) [PMID 35914814]; S100A2 (BioGRID) [PMID 33961781]; S100B (BioGRID) [PMID 33961781]; S100P (BioGRID) [PMID 33961781]; SCG2 (IntAct) [PMID 35914814]; SCG3 (IntAct) [PMID 35914814]; SCGN (BioGRID) [PMID 33961781]; SESTD1 (IntAct) [PMID 35914814]; SF3B1 (IntAct) [PMID 35914814]; SHTN1 (IntAct) [PMID 35914814]; SNX1 (IntAct) [PMID 35914814]; SP1 (BIND) [PMID 14980218]; SPTB (IntAct) [PMID 35914814]; SPTBN1 (IntAct) [PMID 35914814]; SUMO2 (IntAct) [PMID 26153859]; TAF1 (BIND) [PMID 15899964]; TERF1 (IntAct) [PMID 35914814]; TEX11 (IntAct/BioGRID/HPRD) [PMID 16189514]; THRA (IntAct/BioGRID) [PMID 9626662, 10379889, 15130509, 20211142, 21868449]; THRB (BIND/BioGRID/HPRD) [PMID 15604093]; TLE3 (IntAct) [PMID 26153859]; TMEM131 (IntAct) [PMID 35914814]; TNFRSF14 (HPRD) [PMID 9774688].
NRIP1 interacts with TNNC2 (BioGRID) [PMID 33961781]; TP53 (BIND/BioGRID) [PMID 14980218, 32807901]; TRAF2 (IntAct/BioGRID/HPRD) [PMID 16189514]; TRIM37 (BioGRID) [PMID 32908313]; TRIM8 (IntAct) [PMID 35914814]; TRIM9 (IntAct) [PMID 35914814]; TRIP12 (IntAct) [PMID 35914814]; TRPS1 (IntAct) [PMID 26153859]; TTLL5 (IntAct) [PMID 35914814]; TULP3 (IntAct/BioGRID) [PMID 23414517]; TXLNG (IntAct) [PMID 35914814]; TXNDC11 (IntAct) [PMID 35914814]; UBE2I (IntAct) [PMID 35914814]; UPF1 (BioGRID) [PMID 35271311]; VDR (BIND/BioGRID/HPRD) [PMID 15604093]; VIRMA (BioGRID) [PMID 29507755]; VPS33A (BioGRID) [PMID 35271311]; XPO1 (BioGRID/HPRD) [PMID 17053781]; YWHAH (IntAct/HPRD) [PMID 11266503]; YWHAQ (BioGRID) [PMID 11266503]; ZNF365 (IntAct) [PMID 35914814]; ZNF366 (IntAct) [PMID 17085477]; ZNF821 (IntAct) [PMID 35914814]; ZRANB1 (BioGRID) [PMID 35944360].